Gene list: Osteochondritis dissecans
Species: Homo sapiens
Database: Enrichr library Rare Diseases AutoRIF ARCHS4 Predictions
Set type: genes associated with a disease
Resource: https://amp.pharm.mssm.edu/geneshot/

Genes (200):
ABCC1, ABCD1, ACSL1, ACSL4, ACTN1, ALDH4A1, AMBP, AMPD3, ANO6, ANPEP, ANXA11, AP5B1, APOH, AQP9, ARAP1, ARHGAP31, ARHGEF11, ASGR2, ATP13A3, ATRN, B4GALT5, BCL3, C1RL, C2, C3,
C4A, CAPZB, CEBPB, CERS2, CFB, CHMP4B, CHPF2, CHST15, CTDSP1, CTSZ, DENND5A, DLST, DNASE1L1, DNM2, DRAM1, EFHD2, EHBP1L1, EHD1, ELF4, ELL, EMILIN2, ESRRA, F2, FAM120A, FCGRT,
FGL1, FLII, FLVCR2, FNDC3B, FOSL2, FURIN, FYCO1, GAA, GAK, GNAI2, GNS, GRAMD1A, GRN, H6PD, HCK, HDLBP, HELZ2, ICAM1, IER3, IGF2R, IL13RA1, IRAK2, ISY1-RAB43, ITIH3, KHNYN,
KIAA2013, KIF13A, KIF1C, LACTB, LAMB2, LAMP1, LASP1, LILRB2, LRP1, LRP10, MAN2B1, MAP2K3, MAP3K3, MAPKAPK2, MGAT1, MGAT4B, MMP14, MOGS, MVP, MYH9, MYO9B, NAGLU, NDST1, NEK7, NFE2L1,
NFE2L2, NFKB1, NFKB2, NID1, NINJ1, NOMO1, NOP9, NOTCH2, NUCB1, OAF, OGDH, OGFR, OSCAR, P4HB, PACSIN2, PAH, PCK2, PFKFB3, PIK3R5, PIM3, PLAUR, PLEKHM2, PLEKHO2, PNPLA6, PPARD,
PPP1R18, PRKACA, PRKCD, PROC, PVR, PXDC1, PXN, RAB35, RAB5C, RAPGEF1, RELB, RIPK1, RNF19B, RP5-966M1.6, RPS6KA3, RRBP1, RXRA, SBNO2, SDF4, SEC16B, SEC61A1, SELENOP, SEPTIN9, SERPINA1, SERPINF2,
SIRPA, SLC12A4, SLC16A3, SLC38A10, SLC39A14, SNTB1, SNX9, SPHK1, SPSB1, SQOR, SRC, STAT3, STAT6, STEAP3, STK40, SUN2, SUPT6H, SURF4, SZRD1, TBC1D2B, TCIRG1, TEP1, TFE3, TGFB1, TGFBR2,
TGOLN2, TICAM1, TJP2, TLN1, TLR2, TMBIM1, TMEM127, TNFAIP2, TNFRSF1A, TNFRSF1B, TNIP1, TNS3, TOM1, TPCN1, TRIM25, TRIP10, UPF1, VASP, WDR1, WDR81, ZC3H12A, ZDHHC5, ZNF710, ZNF865, ZYX
